Organism: Danio rerio
Source: Alliance of Genome Resources disease annotations
Evidence codes: IEA electronic annotation

Associated genes (1):
- itpr2 (inositol 1,4,5-trisphosphate receptor, type 2): implicated via orthology, IEA based on ITPR2 (Hsa), Itpr2 (Mmu)

Disease: isolated anhidrosis with normal sweat glands
An anhidrosis that has material basis in homozygous mutation in the ITPR2 gene on chromosome 12p11.
Identifier: DOID:0060603
Synonyms: ANHD; Dann-Epstein-Sohar syndrome; ITPR2-RELATED CONDITION
Parent terms: is a anhidrosis
